Relations of Homo sapiens EPS8L1 in curated interaction databases, through Pathway Commons

EPS8L1 interacts with ABI1 (BioGRID/HPRD) [PMID 14565974, 33961781, 35831314]; ABI2 (IntAct/BioGRID) [PMID 32296183, 33961781]; ACTG1 (BioGRID) [PMID 14565974]; ACTN2 (HPRD) [PMID 14565974]; ADAM19 (IntAct) [PMID 25825872]; AGPAT1 (BioGRID) [PMID 33961781]; ARHGAP27 (BioGRID) [PMID 33961781]; ARHGEF16 (BioGRID) [PMID 35831314]; BAIAP2 (BioGRID) [PMID 33961781]; BRK1 (BioGRID) [PMID 33961781]; C18orf21 (BioGRID) [PMID 33961781]; C1QBP (BioGRID) [PMID 33961781]; C1orf35 (BioGRID) [PMID 33961781]; CCR1 (BioGRID) [PMID 33961781]; CD3E (IntAct/BioGRID) [PMID 17617578, 18644376]; CDH1 (BioGRID) [PMID 25468996]; CDK15 (IntAct/BioGRID) [PMID 28514442, 33961781]; CYFIP1 (BioGRID) [PMID 33961781]; CYFIP2 (BioGRID) [PMID 33961781]; CYSRT1 (IntAct/BioGRID) [PMID 32296183]; DHPS (BioGRID) [PMID 33961781]; DIAPH2 (BioGRID) [PMID 35831314]; DPP8 (IntAct/BioGRID) [PMID 28514442]; DYRK2 (BioGRID) [PMID 33961781]; FERMT2 (BioGRID) [PMID 35831314].
EPS8L1 interacts with FNDC5 (BioGRID) [PMID 33961781]; GRN (IntAct) [PMID 32814053]; HTT (IntAct) [PMID 32814053]; IDE (BioGRID) [PMID 33961781]; KBTBD7 (BioGRID) [PMID 33961781]; NCKAP1 (BioGRID) [PMID 33961781]; NUDT12 (BioGRID) [PMID 33961781]; OR2A4 (BioGRID) [PMID 33961781]; PEX1 (IntAct) [PMID 32814053]; PPP2R2B (BioGRID) [PMID 33961781]; SOS1 (BioGRID/HPRD) [PMID 14565974, 35831314]; SOX2 (BioGRID) [PMID 34732716]; SRPK2 (BioGRID) [PMID 26167880]; SRRT (BioGRID) [PMID 33961781]; SSUH2 (BioGRID) [PMID 33961781]; STX17 (BioGRID) [PMID 33961781]; STX7 (BioGRID) [PMID 35831314]; TBC1D22B (IntAct/BioGRID) [PMID 28514442, 33961781]; TERF2IP (IntAct/BioGRID) [PMID 21044950]; TOMM34 (BioGRID) [PMID 35831314]; VCP (BioGRID) [PMID 29599191]; WASF2 (BioGRID) [PMID 33961781]; WFS1 (IntAct) [PMID 32814053]; ZC3HC1 (BioGRID) [PMID 33961781].
EPS8L1 is in a complex with ABI1 (CORUM) [PMID 14565974]; SOS1 (CORUM) [PMID 14565974].